# sulfate:bicarbonate antiporter activity

Organism: Mus musculus
Source: Gene Ontology annotations
Aspect: molecular function
Evidence codes: IDA direct assay; IEA electronic annotation; IMP mutant phenotype; ISO sequence orthology

Enables the transfer of a solute or solutes from one side of a membrane to the other according to the reaction: sulfate(out) + bicarbonate(in) = sulfate(in) + bicarbonate(out).

Genes annotated directly (2):
- Slc26a1 (solute carrier family 26 (sulfate transporter), member 1): enables, IDA PMID:12590734; IMP PMID:27210743; ISO; IEA
- Slc26a6 (solute carrier family 26, member 6): enables, ISO

Identifier: GO:0015383
Synonyms: sulfate:hydrogencarbonate antiporter activity; sulphate:bicarbonate antiporter activity
Parent terms: is a solute:inorganic anion antiporter activity; is a secondary active sulfate transmembrane transporter activity; is a bicarbonate transmembrane transporter activity
